# Electroencephalogram abnormal

Organism: Homo sapiens
Source: Enrichr library DisGeNET
Set type: genes associated with a disease
Resource: https://www.disgenet.org

Genes (140):
AARS2, AASS, ABCA5, ACOX1, ADRA2B, AFG2A, AHSG, AIMP1, ALDH5A1, ALDH7A1, AP3D1, ARG1, ARX, ASAH1, ASL, ASPA, B3GALNT2, BCS1L, BICD2, BRAF, CACNA1A, CDKL5, CHD2, CLN8, CNTN2,
CREBBP, CTNND2, DDB2, DEAF1, DHX30, DPM1, EIF2S3, EP300, EPG5, ERCC1, ERCC2, ERCC3, ERCC4, ERCC5, FARS2, FKRP, FKTN, FLCN, FLII, FOXG1, GABBR2, GABRA1, GABRD, GABRG2, GALC,
GMPPB, GNB1, GRIN2B, GRN, HECW2, HIC1, HNRNPU, HRAS, HTT, IQSEC2, ITGB6, KCNAB2, KRAS, LAGE3, LAMC3, LARGE1, LARS2, MAP2K1, MAP2K2, MCOLN1, MECP2, MFSD8, NEU1, NLGN4X, NOTCH3,
NRAS, NTNG1, NUP107, OCRL, OSGEP, PAFAH1B1, PAX6, PCDH19, PCK1, PEX1, PEX10, PEX11B, PEX12, PEX13, PEX14, PEX16, PEX19, PEX2, PEX26, PEX3, PEX5, PEX6, PHF6, PIGT, PLPBP,
POMGNT1, POMT1, POMT2, PPT1, PRDM16, PRODH, RAI1, RERE, RMRP, ROGDI, RTTN, SCN1A, SCN1B, SCN2A, SCN9A, SH2B1, SIM1, SKI, SLC12A6, SLC13A5, SLC2A1, SLC2A3, SLC6A19, SNHG14, SNIP1,
SNRPN, STXBP1, SYNGAP1, SZT2, TP53RK, TPRKB, TREM2, TSC1, TSC2, TYROBP, UBE3A, WDR73, XPA, XPC, YWHAE
